Organism: Homo sapiens
Source: Human Phenotype Ontology gene annotations

Genes with this phenotype in their diseases (5):
- ALB (albumin): hyperthyroxinemia, familial dysalbuminemic (OMIM:615999, 1/1)
- KCNJ18 (potassium inwardly rectifying channel subfamily J member 18): thyrotoxic periodic paralysis, susceptibility to, 2 (OMIM:613239, 6/7)
- SECISBP2 (SECIS binding protein 2): thyroid hormone metabolism, abnormal 1 (OMIM:609698, 4/4)
- THRB (thyroid hormone receptor beta): Resistance to thyroid hormone due to a mutation in thyroid hormone receptor beta (ORPHA:566243, very frequent); thyroid hormone resistance, generalized, autosomal recessive (OMIM:274300, 1/1); thyroid hormone resistance, generalized, autosomal dominant (OMIM:188570, 2/2)
- TRU-TCA1-1 (tRNA-SeC (anticodon TCA) 1-1): thyroid hormone metabolism, abnormal, 3 (OMIM:620198, 1/1)

Phenotype: Increased circulating free T4 concentration
An elevated concentration of free thyroxine (fT4) in the blood circulation.
Identifier: HP:0033077
Synonyms: Increased circulating free T4 level
Parent terms: is a Abnormal circulating free T4 concentration
